Organism: Homo sapiens
Source: CellMarker 2.0
Tissue: Kidney
Condition: normal

Marker genes (1):
- CXCR5 (C-X-C motif chemokine receptor 5): experiment (PMID 31536480)

Cell type: T follicular helper(Tfh) cell, Kidney
Cell Ontology: CL:0002038
Papers: PD-1hiCXCR5- T peripheral helper cells promote B cell responses in lupus via MAF and IL-21. JCI insight 2019 (PMID 31536480)
